Transcription factor: ZFP42 (ZFP42 zinc finger protein)
Species: Homo sapiens
Database: ChEA3 tissue library, pancreas
Content: genes co-expressed with the factor in samples of this tissue

Co-expressed genes (300):
CPN1, LIN28A, NR6A1, ADAMTS19, TLN2, TRIM71, PRTG, GLDC, MTTP, PTPN5, UNC13C, OTX2, FBN3, TET1, TTC6, SALL4, CCDC141, CLDN19, MYL3, LRP2, AMOT, ZNF286A, B3GALT1, IPO5P1, RPS3AP42,
LIN28B, FAT3, ZNF560, TYRO3, SOX11, ACVR2B, FREM2, HIC2, SPHKAP, COL4A6, PLA2G12B, F2, DPY19L3, SLC7A3, AKR1D1, MYL7, CSRP2, SLC2A3, FLRT3, RP11-415I12.2, PGAM1P9, GHR, PRSS35, IGF2BP1, SP8,
SPMIP5, ZNF850, TBX20, ZNF124, TRIM24, PLEKHA8, TTN, UNC93A, UGT3A1, MSANTD3-TMEFF1, CYP4X1, PABPC4L, PTPN13, COL26A1, KDM5B, DUSP9, H3C12, H3C6, AFF2, ARL5B, KEL, SYTL5, ADAM3B, ZNF738, ALDH6A1,
CDH2, BMP10, VRTN, KCNH5, TMSB15A, DENND2C, RP11-275A14.1, N4BP2, PRSS12, LAMA1, AGPAT4, AK4, NMRK2, CAVIN4, VWCE, CGA, FZD5, CYP26A1, APOE, SLC30A10, CDH6, PCDHB5, GPC2, SERPINH1, COL25A1,
GPR161, ANGPT2, CCKBR, IRGQ, DNMT3A, PDGFRA, ACTC1, ZNF714, CECR2, LL0XNC01-131B10.2, NPY1R, YPEL4, NLRP7, H3C8, CBX2, AL121578.5, PANK1, NDUFB11P1, RP11-62G11.1, TUBB3, NLGN4X, MAGEA5P, CNTNAP4, H1-5, PLSCR5,
ADGRL3, CRYM, SELENOP, SOX4, RELN, CAMK2D, FZD4, ZNF48, RP11-643A5.1, MICOS10P4, PLG, TGIF2, TSPAN6, HUNK, HYCC1, FAM184A, H3C13, HEPH, FRAS1, GPR101, APOC1, NREP, TEAD2, KIT, KDM6A,
FZD7, ZSCAN2, C5, P3H1, ARID3B, CA14, AC104131.1, RAB11FIP4, XKRX, APELA, GJA1, KRTAP9-9, OR4E1, H2BC10, SHF, SLC7A7, IDH1, COLEC12, ZNF730, ISX, KIF26B, HAO2, CSMD3, TUBB2B, LIPG,
NCAPD2P1, MYH10, ADGRF2P, ZNF74, PROKR1, H2AC13, PARD6G, NPPB, ZNF431, SMLR1, ZBTB46, GRIP1, PDE11A, PRKAB2, PCDH15, OR5E1P, CTD-2265D6.2, OR5P1P, E2F5, AGO1, TMEFF1, MMP16, ZNF528, SVOPL, MAGED4B,
AC012078.2, APOA2, DGKK, RP11-472F14.4, GUCY1A2, CTD-2342I9.1, GLYATL1, LRRN4, ST3GAL2, TBL1Y, RP11-106E7.1, NAALAD2, NEUROG3, H2BC8, H3C7, COL4A5, PLEKHJ1, SOAT2, CBS, LYPD6B, GATA6, POMK, APOC1P1, L1TD1, FGD6,
CCNB1IP1, TRPC4, ZNF813, PCDHB2, HAPLN1, NINL, DCHS1, MEX3A, ZNF3, FLRT2, ZNF260, RCN2, PGA5, MACROH2A2, MASP1, ADD3, EGFLAM, PCMTD1P2, SYT10, ARHGAP42, EMID1, H2BC27P, RP11-235G24.2, MDK, TRABD2B,
RP11-366M4.19, APOA1, H3C15, H3C14, RIT2, SLC22A7, C8orf34, PTN, GVINP2, NTS, LRIG3, OR5P3, DAB1, ROR2, GAL3ST3, H2AC12, QPRT, ZNF606, ADAMTS9, AMHR2, H2AC7, TUBA5P, ACSS3, GREB1, CRHBP,
OR4K8P, GTF2IP2, ARHGAP28, KALRN, PHACTR2, AK4P1, RARB, KLHL23, EPHA6, ADAMTS16, ZNF677, GPC3, SYT2, BTN1A1, RBM43P1, LEFTY2, KLHL7, S100A13, SPTLC3, DBN1, DIPK2A, THSD7B, TBL1XR1, SLC2A14, GPRC5C
